GO term: negative regulation of multicellular organism growth
Species: Caenorhabditis elegans
Database: Gene Ontology annotations
Description: Any process that stops, prevents, or reduces the frequency, rate or extent of growth of an organism to reach its usual body size.
Identifier: GO:0040015
Synonyms: negative regulation of body growth; negative regulation of body size
Parent terms: is a regulation of multicellular organism growth; is a negative regulation of developmental growth; is a negative regulation of multicellular organismal process
Regulates: negatively regulates multicellular organism growth
Aspect: biological process
Evidence codes: IEA electronic annotation; IGI genetic interaction; IMP mutant phenotype

Genes annotated directly (10):
- daf-16 (Forkhead box protein O): involved in, IMP PMID:12571101; IEA
- egl-4 (cGMP-dependent protein kinase;cGMP-dependent protein kinase egl-4): involved in, IMP (happens during WBls:0000041) PMID:12571101; IGI with gcy-12 PMID:26434723; IMP PMID:26434723
- gcy-12 (Receptor-type guanylate cyclase gcy-12): involved in, IGI with odr-1 PMID:26434723; IGI with egl-4 PMID:26434723; IMP PMID:26434723
- lon-1 (Protein lon-1;SCP domain-containing protein): involved in, IGI with dbl-1 PMID:12051826; IGI with sma-2 PMID:12051826; IGI with sma-3 PMID:12051826; IGI with sma-4 PMID:12051826; 7 more
- lon-2 (LONg): involved in, IMP PMID:17240342; IMP PMID:25978409
- lon-3 (Cuticle collagen lon-3): involved in, IMP PMID:12019225
- odr-1 (guanylate cyclase): involved in, IGI with gcy-12 PMID:26434723
- rig-6 (Contactin rig-6): involved in, IMP PMID:23123963
- sop-2 (Polycomb protein sop-2;SAM domain-containing protein): involved in, IMP PMID:17215367
- sor-3 (Sop-2-related protein 3): involved in, IMP PMID:17215367
